Acomys wilsoni: curated Gene Ontology annotations
Source: UniProt-GOA
Evidence codes: ISS sequence or structural similarity

cytochrome-c oxidase activity (molecular function, GO:0004129)
- MT-CO2 (Cytochrome c oxidase subunit 2): enables, ISS; contributes to, ISS

mitochondrial inner membrane (cellular component, GO:0005743)
- MT-CO2: located in, ISS

respiratory chain complex IV (cellular component, GO:0045277)
- MT-CO2: part of, ISS
